Organism: Mus musculus
Source: Enrichr library MGI Mammalian Phenotype Level 4 2024
Set type: genes associated with a phenotype
Resource: http://www.informatics.jax.org/

Genes (229):
Abcg5 Acox1 Adad2 Adamts2 Adgrg2 Adipor2 Agpat1 Akap9 Akt1 Alms1 Aqp8 Ar Arhgdib Arl4a Arsa Atm B4galt1 Bax Baz1a Bcorl1 Bmp8a Bmp8b Boll Brd4 Brdt
Bscl2 Bsg Cbfa2t2 Cbx3 Ccne2 Cdk16 Cdk2 Cdk5rap2 Cdkn2d Cep63 Cep78 Chd5 Chtf18 Cib1 Cib4 Cip2a Clcn2 Cldn11 Cry1 Csnk2a2 Cst8 Ctcfl Ctsl Cul4a Cyp11a1
Cyp19a1 Dazap1 Dcaf17 Dcun1d1 Ddx25 Dhh Dlec1 Dmc1 Dmrtc2 Dnah10 Dnah8 Dnmt3l Drc7 Egr4 Ehd1 Ehd4 Epb41l2 Esr1 Etv5 Fads2 Fanca Fbxo38 Fbxo7 Fndc3a Fos
Foxa3 Fshb Fshr Fyn Galntl5 Gatm Ggnbp2 Ghr Gja1 Gmcl1 Gmnc Golga3 Gopc H1f7 Hip1 Hmga1 Hnf1a Hook1 Hoxa10 Hoxa11 Hsd17b3 Hsd17b4 Hsf1 Hsf2 Hspa4
Hspa4l Inha Inpp5b Insl3 Insl6 Iqcg Jund Katnal1 Kcng4 Kcnj6 Kctd19 Kdm3a Kif18a Kiss1 Kit Kitl Kmt2e Knstrn Kpna6 Lancl1 Lgals3 Lhx3 Limk2 Lrguk Lrp8
Lrrc46 Mad2l2 Man2a2 Map2 Meig1 Mettl13 Mir202 Mnd1 Mtmr14 Mtmr2 Nanos2 Nek1 Nf1 Nfe2l2 Nhlh2 Npepps Nphp1 Nr0b1 Nxf2 Nxph1 Oca2 Orai1 Ovol1 Pafah1b2 Pcyt1b
Pdgfa Pgm3 Phf13 Pik3cb Plekha1 Rbp4 Pot1a Prss21 Psme4 Ptch1 Ptp4a2 Pum1 Qki Rad50 Rad51c Ranbp1 Rapgef6 Rara Rbm46 Rec114 Ret Rfx2 Rimklb Rln1 Rnf138
Rnf8 Rpl39l Rxfp1 Rxfp2 Sbf1 Scmh1 Sgms1 Sgpl1 SIAH1 Sirt1 Six5 Slc12a2 Slc14a1 Slc19a2 Smpd3 Snrpe Sohlh1 Sox3 Sox30 Sox8 Spast Spo11 Strbp Stx2 Syce1
Syce3 Taf4b Tas1r1 Tdrd1 Tex11 Tex14 Tex15 Tex19.1 Tgfb2 Tk1 Tnf Trp53 Tsc22d3 Tsks Tssk3 Ttll1 Ube2b Usp26 Vdr Vrk1 Wdr48 Xpa Ybx3 Zbtb16 Zcwpw1
Zfp296 Zfp541 Zglp1 ZNF35

Gene list: Abnormal Spermatogenesis MP:0001156
